Organism: Homo sapiens
Source: ChEA3 tissue library, upper GI
Content: genes co-expressed with the factor in samples of this tissue

Co-expressed genes (300):
HJV RP11-794P6.2 ZDHHC19 FDCSP OR52E7P SERPINA9 RP11-14I17.1 RP11-601H16.1 IGHV3-35 PIP RPL34P22 RP11-12A20.10 RNF7P1 PIGCP2 RP11-277I20.2 RP11-251G23.2 FAM8A4P OR10W1 ALX1 RAP1BP3 RP11-552J9.1 MICOS10P3 UGT2B29P OR4D6 RP11-17G11.1
RP4-631H13.5 OPTC GPR6 DMRT3 VN1R92P FAF2P1 RPS20P25 NDUFS6P1 TRDJ3 ACTA1 RPS3AP40 RP4-733B9.1 RP11-447H19.2 RP11-1267H10.3 GPR143YP RP3-509I19.1 UQCRFS1P3 PRKACG OR2L1P MRPS21P9 AVP KRT8P22 MYBPH ATP12A MYL1
MTND4LP10 RP11-546B8.1 RP11-816B4.1 KLHL41 RP11-31H5.1 FAM90A17 TNNC1 RP3-406A7.5 TRDN ASIC5 MYL2 RP11-566H16.1 TSPY11P XIRP2 RPS20P10 SLN SNRPGP10 RP11-166N6.3 KLHL40 RP11-1029M24.4 CLCA3P RPL7P27 OAS1 AP000304.12 AC002429.4
RNASEH1P1 CKM RTL3 LYPD2 GABRP HMGB3P5 RP11-79C6.1 OR6K5P PTGER4P2 KNOP1P1 RP11-64D22.5 RP11-529J17.5 MYL11 VN1R91P RP11-81A22.5 OR7E108P CTB-16J4.1 SRD5A2 NDUFS5P1 CA3 RP11-566K19.9 OR2A14 CNGA4 RP11-434C1.6 MT1A
BHLHA9 OR5E1P LDC1P RPS4Y1 ZMYND19P1 CACNA1S SYCE3 AL008723.1 MYH7 CCL17 FCGR2B GUCY2EP TREHP1 PRSS44P RP11-244K5.6 RPL7P42 UBE2V1P5 MYOT UGT2B28 RP5-1059H15.1 SYNM TEX12 MT1X AC006427.2 TPPP2
RP11-184J23.2 CT83 PDPK2P LMOD1 ABCB4 BPIFB9P RP11-131M6.1 MYBPC1 OR52H2P HMGN2P35 LILRA3 KRT8P47 RP11-586K12.13 MMP7 GRIFIN PDZK1P1 RP11-433C9.3 RP11-119J18.1 TNNI2 HNRNPA1P62 KRT23 AC131097.4 OR56B4 MAGEB17 DDIT4L
TP53TG3 MAFIP FAM86HP TSGA10IP BTBD6P1 FAM197Y6 CTD-2575K13.6 TRAV8-3 TNNC2 FTCDNL1 IGKV1D-33 RP1-172N19.1 RP11-318K12.3 DPYS KRT71 TPBGL REP15 KCNK4 CATSPERZ OR3A2 AC093724.2 TRGV1 IGHGP KLF17P2 PCED1B
AC073464.7 RP1-172H20.4 FRG2KP RP11-756A22.7 MCFD2P1 KRT8P46 CCDC179 HPD PPP1R2P10 RP11-65N13.6 HSD3BP5 OS9 BEND3P3 RP11-413E6.11 GBP7 APCDD1L CSRP3 SEC22B GAPDHS RP11-551L14.8 RP13-210D15.4 CDKN2A UMOD PYY2 RPL23AP1
AL589743.1 STEAP4 ZNF729 TRIM17 NUP210P3 RP11-723O4.3 RP11-346M5.1 YWHAEP3 ANKRD18CP RPL23AP69 AC004381.8 ORM1 IGLVIVOR22-2 MBL3P LRRC37A15P RNY4P13 MED28P7 FAM187B2P ACSM5 AC010547.9 SIGLEC6 RBMY2BP RNASE2 ANKRD20A17P RPL23AP25
C5orf67 RP11-403P17.5 XXBAC-BPG32J3.20 HHATL TP53TG3D ENPP7P3 HNRNPA1P15 CD101 CDRT15P1 AC007272.3 OOSP1 AC025263.3 ADAM21 RP11-727A23.8 TTN UBE2L4 ZP3RP LDHAL6B GS1-124K5.8 PGBD4P3 RP11-360O19.1 ENPP7P4 UBE2L2 RP3-511B24.5 ACOT6
SAA1 RP11-100G15.12 RP11-55J15.2 DRC11L AC144568.4 PARP4P3 CSAG3 DUXAP8 LGALS9 ZNF705EP FGL1 MT1DP NUS1P2 SAA2-SAA4 CALML3 CYP27B1 RP11-303G3.6 XIRP1 C3orf85 RBMY2CP RBMY2DP BMS1P3 UGT2B27P CTD-2547E10.6 KRT18P60
OR10AB1P EIF4BP2 RP11-132M7.2 ANTXRLP1 ACSM5P1 TRGV5 ANTXRL BMS1P7 KRT18P7 KRT37 OR6F1 RP11-1221G12.2 KRTAP5-2 CSPG4 CYP19A1 ST3GAL1P1 FAM238A RP11-495P10.10 RP11-496I2.5 MAL2 OR2C3 RP11-369J21.13 AC018804.6 BMS1P21 SPDYE18

Transcription factor: TBX15 (T-box transcription factor 15)
